Organism: Mus musculus
Source: Mouse Genome Informatics, Mammalian Phenotype annotations of single-gene genotypes

Genes whose perturbation gives this phenotype (23):
- Cdx1 (caudal type homeobox 1): Cdx1<tm1Pgr>/Cdx1<tm1Pgr> PMID:7585967; Cdx1<tm2Lhn>/Cdx1<tm2Lhn> PMID:17537796; Cdx1<tm3Lhn>/Cdx1<tm3Lhn> PMID:17537796
- Cpap (centrosome assembly and centriole elongation protein): Cpap<tm1a(EUCOMM)Wtsi>/Cpap<tm1a(EUCOMM)Wtsi> PMID:23166506
- Crebbp (CREB binding protein): Crebbp<tm2Pkb>/Crebbp<tm2Pkb> PMID:26730956
- Disp1 (dispatched RND transporter family member 1): Disp1<icb>/Disp1<tm1Amc> PMID:15269168
- Dlx5 (distal-less homeobox 5): Dlx5<tm1Jlr>/Dlx5<tm1Jlr> PMID:10433912
- Fgf9 (fibroblast growth factor 9): Fgf9<tm1.2Zqch>/Fgf9<tm1.2Zqch> PMID:33959039
- Fgfr3 (fibroblast growth factor receptor 3): Fgfr3<tm1.1Aomw>/Fgfr3<+> PMID:19086028
- Fgfrl1 (fibroblast growth factor receptor-like 1): Fgfrl1<tm1.1Ptew>/Fgfrl1<tm1.1Ptew> PMID:19383940
- Flnb (filamin, beta): Flnb<tm1Vshn>/Flnb<tm1Vshn> PMID:17510210
- Foxc1 (forkhead box C1): Foxc1<ch>/Foxc1<ch>
- Foxn3 (forkhead box N3): Foxn3<Gt(XE749)Byg>/Foxn3<Gt(XE749)Byg> PMID:20691664
- Gja1 (gap junction protein, alpha 1): Gja1<tm1Kdr>/Gja1<tm1Kdr> PMID:11076975
- Hspg2 (perlecan (heparan sulfate proteoglycan 2)): Hspg2<tm1Ref>/Hspg2<tm1Ref> PMID:10579729
- Kat6b (K(lysine) acetyltransferase 6B): Kat6b<Gt(pKC199)1Pgr>/Kat6b<Gt(pKC199)1Pgr> PMID:10821753
- Mks1 (MKS transition zone complex subunit 1): Mks1<tm1a(EUCOMM)Wtsi>/Mks1<tm1a(EUCOMM)Wtsi> PMID:23454480
- Morc2a (microrchidia 2A): Morc2a<em1(IMPC)Wtsi>/Morc2a<em1(IMPC)Wtsi>
- Nog (noggin): Nog<tm1Amc>/Nog<tm1Amc> PMID:11330864
- Pcgf2 (polycomb group ring finger 2): Pcgf2<tm1Hko>/Pcgf2<tm1Hko> PMID:12183370
- Pgap1 (post-GPI attachment to proteins 1): Pgap1<m1Nisw>/Pgap1<m1Nisw> PMID:23213481
- Phc1 (polyhomeotic 1): Phc1<tm1Os>/Phc1<tm1Os> PMID:16024804
- Pign (phosphatidylinositol glycan anchor biosynthesis, class N): Pign<m1Nisw>/Pign<m1Nisw> PMID:23213481
- Sh3pxd2a (SH3 and PX domains 2A): Sh3pxd2a<tm1b(EUCOMM)Wtsi>/Sh3pxd2a<tm1b(EUCOMM)Wtsi>
- Tbx15 (T-box 15): Tbx15<tm1Akis>/Tbx15<tm1Akis> PMID:15652702

Further genes annotated to more specific terms (73):
Actn4, Alx1, Ank, Apaf1, Arl6, Baiap2, Bmp7, Bmper, Cacna1s, Cbx2, Chrd, Chtop, Cirsr, D930028M14Rik, Dbn1, Dmrt2, Dyrk2, Evc, Fgfr1, Foxc2, Gas1, Gbx2, Gli2, Gm5544, Gtf2ird1,
H13, Hectd1, Hhat, Hoxa1, Hoxa2, Hoxd1, Hoxd3, Hoxd4, Idua, Ift140, Lmx1b, Ltap1, Ltbp1, Ltbp3, Mbtd1, Memo1, Mn1, Mnt, Msx2, Nedd4, Nkx3-2, Npr2, Nsun2, Prrc2b, Prrx1,
Psen1, Psip1, Pth1r, Rarb, Rarg, Rogdi, Rpgrip1l, Runx2, Scube1, Shh, Ski, Slc10a7, Sp3, Sp8, Spry2, Tbx1, Tbx18, Tcf15, Tgfb2, Tmem107, Tshz1, Wdr19, Wnt9a

Phenotype: abnormal occipital bone morphology
any structural anomaly of the bone at the lower, posterior part of the skull
Identifier: MP:0005269
Parent terms: is a abnormal neurocranium morphology
Child terms with annotated genes: abnormal supraoccipital bone morphology (30); abnormal basioccipital bone morphology (34); abnormal exoccipital bone morphology (12); absent occipital bone (4); small occipital bone (7); occipital bone foramen (3); fusion of atlas and occipital bones (13); abnormal foramen magnum morphology (8); abnormal hypoglossal canal morphology (10); occipital bossing (1); enlarged occipital bone (2); flat occipital bone (2)
